Organism: Homo sapiens
Source: MSigDB C2, Enrichment Map gene sets

Genes (10):
- RB1 (RB transcriptional corepressor 1)
- CDK2 (cyclin dependent kinase 2)
- CCNE1 (cyclin E1)
- RBX1 (ring-box 1)
- TFDP1 (transcription factor Dp-1)
- NEDD8 (NEDD8 ubiquitin like modifier)
- SKP1 (S-phase kinase associated protein 1)
- CDKN1B (cyclin dependent kinase inhibitor 1B)
- CKS1B (CDC28 protein kinase regulatory subunit 1B)
- UBE2M (ubiquitin conjugating enzyme E2 M)

Pathway: BIOCARTA_P27_PATHWAY
